# acromesomelic dysplasia, Maroteaux type

Organism: Mus musculus
Source: Rat Genome Database disease ontology annotations
Evidence codes: IAGP association of genotype and phenotype; ISO sequence orthology

An acromesomelic dysplasia that has material basis in homozygous or compound heterozygous mutation in the NPR2 gene, which encodes natriuretic peptide receptor B, on chromosome 9p13.

Genes annotated directly (2):
- Ihh (Indian hedgehog): ISO from ClinVar PMID:25741868
- Npr2 (natriuretic peptide receptor 2): IAGP from MouseDO; ISO from CTD; ISO from OMIM; 1 more

Identifier: DOID:0080050
Synonyms: acromesomelic dwarfism Maroteux type; acromesomelic dysplasia 1; acromesomelic dysplasia 1, Maroteaux type; AMD1; AMDM; St. Helena dysplasia
Parent terms: is a autosomal recessive disease; is a spinal disease; is a acromesomelic dysplasia
